Gene list: chromosome
Species: Homo sapiens
Database: Harmonizome dataset Phosphosite Textmining Biological Term Annotations
Description: A structure composed of a very long molecule of DNA and associated proteins (e.g. histones) that carries hereditary information. (Gene Ontology, GO_0005694)
Set type: biological term
Association: protein-biological term associations by occurrence of biological term in abstracts of publications describing phosphosite on protein
Measurement: association by text-mining

Genes (222):
ABL1, ACD, AICDA, AKT1, AKT2, AMPH, ANKRD6, AQP2, ARAP3, ATM, AURKA, AURKB, AURKC, AXIN1, BCL10, BCL2, BCR, BIRC5, BLM, BORA, BRAF, BRCA1, BRF1, BUB1B, BUB3,
CAMK1, CBX3, CCNB1, CCNE1, CD300LF, CDC20, CDC25B, CDC25C, CDCA2, CDCA5, CDCA8, CDK1, CDK11B, CDK2, CDKN2A, CENPA, CENPE, CENPT, CENPU, CEP250, CFL1, CHEK1, CHEK2, CHMP4C, CKAP2,
CLASP2, CRYAB, CTNNB1, CUEDC2, DAPP1, DCTN6, DES, DIAPH2, DMTN, DNM1, DNM2, DSN1, DYNC1I2, DYNC1LI1, ECT2, EIF4EBP1, ERBB2, ERCC6L, ESPL1, ESR2, FANCD2, FANCG, FCRL3, FOXO3, FOXO6,
GOLGA2, GSK3A, GSK3B, GTF2IRD1, H2AC13, H2AC4, H2AX, H2BC15, H2BC3, H3-3A, H3-3B, H3C1, HERC2, HORMAD1, HORMAD2, HSF1, INCENP, INPPL1, JAK1, JAK2, JUN, KIF22, KIF23, KIF2C, KIZ,
KMT2E, KMT5A, KNL1, LATS2, LGALS3, LIPE, LMNA, MACROH2A1, MAK, MAP2K1, MAP3K11, MAP9, MAPK1, MAPK10, MAPK3, MAPK8, MAPT, MCM2, MME, MTOR, MYBBP1A, MYL12B, MYOD1, NBN, NCAPD3,
NCAPG, NCAPH, NDC80, NEDD1, NEK6, NF2, NIFK, NINL, NOS3, NPAT, NPM1, NR4A1, NUSAP1, NUTM1, ORC2, PAWR, PDPK1, PER2, PHF8, PILRA, PINX1, PITPNM1, PLK1, PLK4, POLR2A,
PPP1R17, PPP1R1B, PPP2CA, PRC1, PRKAA1, PRKCA, PRKDC, PSEN1, PSRC1, PTEN, PTK2, PTTG1, PXN, RAC1, RAD17, RAD9A, RAF1, RAN, RB1, RCAN1, RCC1, RELA, RGCC, RPS6, RPS6KB1,
RPTOR, RUNX1, SF3B1, SGK3, SGO1, SIGLEC10, SMC1A, SMC3, SNCA, SP1, SPACA1, SPAG5, SRC, SRSF1, STAG2, STAT3, STAT6, STK24, STK3, SUGT1, SYN3, TACC3, TAL2, TARDBP, TERF1,
TERF2, TERT, TEX14, TGM2, TINF2, TLK1, TLX1, TNKS, TOP2A, TP53, TP53BP1, TP73, TPH2, TRIOBP, TTC3, TTK, VIM, WWC1, XPO1, XRCC1, YY1, ZWINT
